# Typified by age-related disease onset

Organism: Homo sapiens
Source: Human Phenotype Ontology gene annotations

Description of conditions in which age of onset is typically later in life and in which penetrance is dependent on the age of the subject.

Genes with this phenotype in their diseases (5):
- TENM4 (teneurin transmembrane protein 4): tremor, hereditary essential, 5 (OMIM:616736)
- DCHS1 (dachsous cadherin-related 1): mitral valve prolapse, myxomatous 2 (OMIM:607829)
- DZIP1 (DAZ interacting zinc finger protein 1): Myxomatous Mitral Valve Prolapse 3 (OMIM:610840)
- RP1L1 (RP1 like 1): occult macular dystrophy (OMIM:613587)
- GUCY2D (guanylate cyclase 2D, retinal): cone-rod dystrophy 6 (OMIM:601777)

Identifier: HP:0003831
Synonyms: Age dependent penetrance; Age-dependent penetrance; Typified by age-related penetrance
Parent terms: is a Inheritance qualifier
